Organism: Saccharomyces cerevisiae S288C
Source: Saccharomyces Genome Database phenotype annotations

Genes whose perturbation gives this phenotype (8):
- SEC4 (Rab family GTPase SEC4): conditional, classical genetics, elevated temperature (37°C), total levels 40% relative to wildtype; majority due to a decline in PI(4,5)P2 in the P100 fraction PMID:19477927
- SAC1 (phosphatidylinositol-3-phosphatase SAC1): null, classical genetics, slight decrease relative to wildtype PMID:10224048
- MSS4 (1-phosphatidylinositol-4-phosphate 5-kinase): conditional, classical genetics, elevated temperature (37°C), 10% of wild-type levels PMID:9624178; conditional, classical genetics, permissive temperature (26°C), weak defect, exacerbated at elevated temperature PMID:11854411; conditional, classical genetics, elevated temperature (38°C), 7-fold decrease relative to wild-type PMID:11854411; 1 more
- CMD1 (calmodulin): conditional, classical genetics PMID:12079494
- SEC12 (Sar family guanine nucleotide exchange factor SEC12): conditional, classical genetics, elevated temperature (37°C), total levels 40% relative to wildtype; majority due to a decline in PI(4,5)P2 in the P100 fraction PMID:19477927
- FAB1 (1-phosphatidylinositol-3-phosphate 5-kinase): null, classical genetics, hyperosmotic shock (0.9 M NaCl), 60% decrease relative to wt PMID:9763421
- STT4 (1-phosphatidylinositol 4-kinase STT4): conditional, classical genetics, elevated temperature (38°C) PMID:10930462; null, classical genetics PMID:14625296
- PIK1 (1-phosphatidylinositol 4-kinase): conditional, classical genetics, elevated temperature (38°C) PMID:10930462; conditional, classical genetics, permissive temperature (26°C) PMID:10930462

Phenotype: chemical compound accumulation: decreased (1-phosphatidyl-1D-myo-inositol 4,5-bisphosphate)
Parent terms: is a chemical compound accumulation: decreased
